Set: Frizzled Receptors -> ARRB1/ARRB2 Canonical Signaling
Species: Homo sapiens
Database: Enrichr library Elsevier Pathway Collection
Set type: genes taking part in a curated pathway
Resource: http://www.transgene.ru/disease-pathways/

Genes (16):
ARRB2, FRAT1, DVL2, LEF1, ARRB1, CSNK1A1, BTRC, LRP5, GSK3B, LRP6, CSNK1E, TCF4, DVL1, AXIN1, APC, CTNNB1
